Organism: Mus musculus
Source: miEAA, miRTarBase mature

microRNAs (9):
mmu-miR-1927, mmu-miR-329-3p, mmu-miR-362-3p, mmu-miR-374c-5p, mmu-miR-466f-3p, mmu-miR-466i-3p, mmu-miR-466m-3p, mmu-miR-466o-3p, mmu-miR-875-5p

microRNA set: Rwdd4a
